Organism: Homo sapiens
Source: MSigDB 2026.2.Hs, Human Phenotype Ontology

Members (39):
PCYT1A, HSD17B4, CLCC1, TPP1, CRB1, FSD1L, DHDDS, EYS, USH1C, CC2D2A, FDXR, OTX2, CLN3, PROM1, ABCA4, TULP1, PRCD, LCA5, NRL, SPATA7, KIZ, FLVCR1, CABP4, CLN8, UBAP1L,
PDE6D, CRX, PPT1, KCNJ13, POMGNT1, LRAT, ALMS1, MYO7A, PRPH2, IFT140, RPE65, NMNAT1, RPGRIP1, NR2E3

Gene set: HP_UNDETECTABLE_ELECTRORETINOGRAM
Undetectable electroretinogram. Lack of any response to stimulation upon electroretinography. [https://orcid.org/0000-0002-0736-9199]
Exact source: HP:0000550
